Organism: Homo sapiens
Source: Alliance of Genome Resources disease annotations
Evidence codes: IAGP association of genotype and phenotype

Associated genes (2):
- LMBR1 (limb development membrane protein 1): implicated, IAGP
- SHH (sonic hedgehog signaling molecule): implicated, IAGP PMID:18417549

Disease: syndactyly type 4
A syndactyly characterized by complete bilateral syndactyly involving all digits 1 to 5 that has material basis in heterozygous mutation of a SHH regulatory element in intron 5 of the LMBR1 gene on chromosome 7q36.3.
Identifier: DOID:0111818
Synonyms: Haas type polysyndactyly; Haas type syndactyly; SD4; SDTY4; syndactyly type IV
Parent terms: is a autosomal dominant disease; is a syndactyly; is a polydactyly
